TAOK1 (TAO kinase 1)
Homo sapiens, KEA3, STRING.bind library

Content: physical partners from STRING

Interacting proteins (116):
NDE1, CENPO, MIS12, SPC24, BUB1B, DYNLL2, NUP85, CENPI, RAD21, PPP2R5B, CLASP1, DYNC1I1, NSL1, KIF2A, KNL1, SGO2, PPP1CC, CENPM, BUB1, CENPQ, RANBP2, CENPL, SGO1, PPP2R1A, CDCA8,
KIF2B, NUP160, PLK1, PPP2R5E, CLASP2, STAG1, RPS27, NUP107, DYNC1H1, CENPT, NUP43, NUP133, NUF2, RGPD8, ITGB3BP, INCENP, CEP350, SPDL1, RGPD1, CDC20, CKAP5, NUP37, CENPF, CENPC, CENPP,
WAPL, PPP2R5A, AHCTF1, RCC2, RGPD5, PPP2R1B, NUDC, SKA2, RGPD6, KNTC1, STK25, ZWILCH, DYNC1LI1, RGPD3, DYNLL1, PPP2R5C, PAFAH1B1, CDCA5, DSN1, CLIP1, ERCC6L, SKA1, SEC13, NDC80, RGPD4,
ZWINT, KIF2C, RGPD2, CENPU, SPC25, DYNC1LI2, RANGAP1, CENPE, XPO1, DYNC1I2, TAOK2, TAOK3, STK26, SMC3, IL17A, BIRC5, MAD2L1, MAD1L1, PPP2CA, PPP2R5D, CENPN, MAP3K7, BIRC6, PDS5A, MAPRE1,
AURKB, CENPA, MAP2K3, NDEL1, KIF18A, CENPS, STAG2, B9D2, CENPK, SMC1A, ZW10, CENPH, PDS5B, PPP2CB, BUB3, CDC42
